Lactic Acid
Homo sapiens, Harmonizome dataset CTD Gene-Chemical Interactions

Link: http://ctdbase.org/detail.go?type=chem&acc=D019344
Set type: chemical
Association: gene-chemical associations by manual literature curation
Measurement: association by literature curation

Genes (11):
- IL1A (interleukin 1 alpha)
- SLC22A12 (solute carrier family 22 member 12)
- CCL4 (C-C motif chemokine ligand 4)
- AQP4 (aquaporin 4)
- SLC16A1 (solute carrier family 16 member 1)
- PKM (pyruvate kinase M1/2)
- SLC5A8 (solute carrier family 5 member 8)
- CXCL2 (C-X-C motif chemokine ligand 2)
- NOS3 (nitric oxide synthase 3)
- AQP9 (aquaporin 9)
- ADRB3 (adrenoceptor beta 3)
